# PMC8908935-aging-14-203905-s002.xlsx-GSE18520 DOWN-Gene Symbol

Organism: Homo sapiens
Source: Enrichr library Rummagene signatures
Set type: gene sets mined from supplementary tables of open-access papers
Resource: https://rummagene.com/

Labelled down (539):
BTG4, PABPC1L, TTC12, CCL3L1, KRT6C, BNC1, NXPH2, CREBRF, FITM1, SYT1, OSR1, EFNA5, NR3C1, COL3A1, CHRDL1, EOGT, GHR, CYBB, MARK3, SIGLEC16, FAM13C, GATM, ILDR2, KCNT2, TMEM255A,
CLTC, UPK3B, AKAP13, DLGAP2, GPR85, RETSAT, EZR, STK26, HBD, COL14A1, ID3, DOCK5, INMT, ADGRD1, NUDT12, TRMT61A, DAZ2, MSRB3, LSAMP, TFG, CALB2, NRG1, SLC17A8, PTHLH, MMP21,
LRRFIP1, ANTXR2, CYS1, SLC30A4, GFPT2, SNX14, PRG4, TMEM150C, GSDME, MAX, GTF2H5, SEMA5A, PGM2L1, MGARP, ERN1, DPYD, ABI3BP, DSE, BCHE, MGP, NUDC, RAPH1, GDF11, OMD, KLHDC1,
KLF4, SNX13, NELL2, TCF21, SVEP1, SLC16A4, HCFC2, CDK17, HSD17B2, VAPA, XPO6, AASS, MDFIC, SKIC8, FCER1G, WSB1, EMP3, DENND5B, ARHGEF6, DPT, UFSP2, CXCL5, PDZD2, MEIS2, GPRASP1,
JUNB, CXCL6, OTUD1, SLC26A4, ZBTB8B, ATRNL1, HAUS2, SIGLEC11, GAL3ST2, MORF4L2, CCDC60, RYR2, RAPGEF2, DPP6, SLC25A37, CPED1, BCAR3, CAV1, FOXL2, ITLN1, RANBP3, HSD17B6, LARP4B, ATP10D, GATA5,
TRPC1, LGALS2, ADH1A, ZBTB44, FGF9, TMEM37, PCDH17, OGT, GPM6A, HLF, GYPB, TRAF1, ABCA5, PDE8B, KRT6B, AKAP14, LRP1B, PWWP3B, DRP2, ZNF709, ANKRD29, NKAIN2, MTUS1, GOPC, PDGFB,
SLIT2, TDRP, PEX5L, PRRX1, SFRP2, WNT16, GDPD5, TMEM116, NUP54, TEF, CFHR1, OLFML1, GIPC2, ARRDC4, PRKAR2B, ADAMTS3, CNR1, GABRB2, VGLL3, ITGA1, CCND2, CCDC80, VWC2, TBC1D2, PGR,
ZC3H3, CAVIN2, CNTN1, PDE7A, PYHIN1, CADPS2, SMPD3, GRIA4, ARHGAP6, ARX, RUBCNL, PHACTR1, HBA2, RPL36A, HFE, PTCD1, FYB2, RASSF3, HELQ, SYT4, GPD1, LHX2, ARMCX4, VPS26A, AADACL2,
SLC12A4, CLDN15, CCL3, RIMS1, ANKHD1, DDR2, GYPA, BEX1, TCEAL7, DSG4, CLMP, KNG1, MED13, DCLK1, PKD2, AXL, GADL1, MICU3, MAP3K8, CFHR2, SHISA3, DSC3, RBMS3, PID1, PCSK5,
CNPY1, SLC4A4, ADIPOQ, SDR16C5, CD209, VSIR, MAN1C1, GATA6, NALF1, TRIP11, TRIM2, WNT5A, PCDH9, AKT3, SLC35G4, TFPI2, SRGAP2, FRAS1, KRT6A, KDR, HBA1, RGS4, PHF21A, CPA1, MEAK7,
PLIN5, KLF9, WNT2B, PLXNA4, GAS1, FCN1, TCP11L2, NDUFB1, HBB, PKHD1L1, RBL1, NKX3-1, ZFAND5, CYP39A1, NBEA, CHGB, NCOA7, NFIX, NLGN4X, CFH, SNCAIP, RAB18, HAS1, HHIP, RUNX1T1,
STAR, ALPK1, ABCA8, ADH1B, LHX9, FLRT3, ITLN2, RNASE4, DCN, PABPC5, UBE2D3, CYP2U1, DST, CCL18, TLR4, ZNF235, SERF1A, SKIC3, ANXA8, PDS5B, AKAP12, GATA4, DPP10, MRPS27, EMC1,
BEX2, S100A8, CSGALNACT1, EFEMP1, CLDN11, RAB11FIP3, SPOCK1, SYTL3, PTPRZ1, SERTM1, CD99L2, DIMT1, RSPO1, TAFA4, VPS35L, MRTFB, CBLN4, GRB10, MCTP2, ANKHD1-EIF4EBP3, SLC6A19, VEPH1, VTI1A, DAZL, MAF,
ITM2A, CCAR1, LMBRD1, CEP68, ECM2, PTGER3, PTPN13, RADX, ANKS1B, CDON, RARRES1, MEDAG, EIF5A2, KLF2, CNN1, HDAC9, MMP28, HPGD, ADRA1A, SLC41A2, UGGT2, MBD1, GREM2, NUP153, VSTM4,
KMO, CNTN4, PPM1K, RASIP1, EFCAB14, ANK1, ADGRF4, CEP70, TNFRSF8, ABCB1, IREB2, ZFPM2, MNDA, NEGR1, LYVE1, STAT5B, FCAMR, TRPM7, MYO5B, ARHGAP23, IGFBP6, NPFF, LLGL2, MEOX2, PDGFD,
FRA10AC1, SLC29A2, FGF1, LDB3, GPR34, CPB1, ANXA1, MITF, LGALS8, MARCO, BDH2, PARVA, DAZ1, OGFOD1, NALCN, APC, HCN2, LARP7, HNRNPA1L2, OLFM2, NRK, AGTR1, ARHGEF7, WDR17, CFC1B,
HMGA2, NR2F1, ALKAL2, DTNA, LAMA4, TSPAN8, PPP2CA, DHRS9, DAZ4, CFI, CHGA, TVP23A, BIVM, NDN, NAP1L2, CHD9, DMD, SLC35G6, C5AR1, PEG3, TBX3, NAP1L3, PROCR, RNF128, MTURN,
IL18, C7, MOV10L1, ZNF207, MTLN, SBSPON, SLC35G5, MS4A4E, BRD10, SCN7A, AQP9, TMEM43, NBR1, CFC1, SORBS2, ANXA8L1, SLC6A15, HNRNPA1L3, IRAK3, POLR3G, CALCRL, RTN1, LY75-CD302, PGM5, NEFH,
NT5E, SHOX2, SFRP1, DAZ3, ALDH1A1, CCL3L3, ARHGAP18, GAREM1, LY75, PHC3, CPEB4, SLC35G3, PTPN14, PMP22, MMAA, NLGN4Y, ME1, REEP1, ZNF471, DOCK11, NRXN3, RAB27B, FABP4, TMEM106A, RETREG1,
AOX1, UBR4, EHD1, PRDM5, PTGDR, PITPNC1, FANCD2, PROS1, RBFOX2, THBD, UPK3BL1, CD300A, S100A10, GNG2, FBXO22, HPSE, OGN, SFXN3, SYNE3, SIGLEC10, SERF1B, SMOC2, TRAF3IP2, ENTPD3, NPY1R,
SLC25A27, UBAP1L, B3GALT2, SNCA, PRSS35, PLCE1, PLEKHH2, EIF1, CLEC12A, GYPE, SOBP, PPP2R2C, HNRNPA1, SYNPO2, ST8SIA1, FGF13, LIMA1, PCOLCE2, MCC, TMEM98, RERG, TBX18, ADH1C, ADGRA2, FCN2,
CFLAR, DTWD1, MS4A4A, BTD, RNF2, BAMBI, CNOT7, TMEM200A, DSCAML1, C1S, TFPI, KDM4B, LRP2, HBE1

Study: PMC8908935, GSE18520
